COX8A
Homo sapiens, Harmonizome dataset Pathway Commons Protein-Protein Interactions

cytochrome c oxidase subunit VIIIA (ubiquitous). The protein encoded by this gene is the terminal enzyme of the respiratory chain, coupling the transfer of electrons from cytochrome c to molecular oxygen, with the concomitant production of a proton electrochemical gradient across the inner mitochondrial membrane. In addition to 3 mitochondrially encoded subunits, which perform the catalytic function, the eukaryotic enzyme contains nuclear-encoded smaller subunits, ranging in number from 4 in some organisms to 10 in mammals. It has been proposed that nuclear-encoded subunits may be involved in the modulation of the catalytic function. This gene encodes one of the nuclear-encoded subunits. [provided by RefSeq, Jul 2008] (NCBI Entrez Gene Database, 1351)

Link: http://www.ncbi.nlm.nih.gov/gene/1351
Set type: interacting protein
Association: protein-protein associations from low-throughput or high-throughput protein-protein interaction data
Measurement: association by data aggregation

Genes (4):
- AMBP (alpha-1-microglobulin/bikunin precursor)
- CYCS (cytochrome c, somatic)
- HNF4A (hepatocyte nuclear factor 4 alpha)
- UBC (ubiquitin C)
